Organism: Mus musculus
Source: miEAA, GO Annotations indirect mature

microRNAs (12):
mmu-miR-466d-5p mmu-miR-34b-5p mmu-miR-466l-5p mmu-miR-466m-5p mmu-miR-466j mmu-miR-466k mmu-miR-669m-5p mmu-miR-466n-5p mmu-miR-1199-5p mmu-miR-1964-5p mmu-miR-466i-5p mmu-miR-466h-5p

microRNA set: negative regulation of interferon-alpha production (GO:0032687)
